sperm principal piece
Mus musculus, Gene Ontology annotations

The segment of the sperm flagellum where the mitochondrial sheath ends, and the outer dense fibers (ODFs) associated with outer axonemal doublets 3 and 8 are replaced by the 2 longitudinal columns of the fibrous sheath (FS) which run the length of the principal piece and are stabilized by circumferential ribs. The principal piece makes up ~2/3 of the length of the sperm flagellum and is defined by the presence of the FS and of only 7 (rather than 9) ODFs which taper and then terminate near the distal end of the principal piece.

Identifier: GO:0097228
Parent terms: is a cellular anatomical structure; part of sperm flagellum
Aspect: cellular component
Evidence codes: IBA biological aspect of ancestor; IDA direct assay; IEA electronic annotation; IMP mutant phenotype; IPI physical interaction; ISO sequence orthology; ISS sequence or structural similarity

Genes annotated directly (46):
- Akap3 (A kinase anchor protein 3): is active in, IBA | located in, IDA (part of sperm) PMID:11278869; IDA PMID:37709195; IEA; ISO
- Akap4 (A kinase anchor protein 4): is active in, IBA | located in, IDA PMID:12606363; IEA; ISO
- Atp2b4 (ATPase, Ca++ transporting, plasma membrane 4): located in, ISO; IEA
- Cabs1 (calcium binding protein, spermatid specific 1): is active in, IBA | located in, IDA PMID:33440775
- Cabyr (calcium binding tyrosine phosphorylation regulated): located in, IDA (part of sperm) PMID:17855365; IDA PMID:37709195; IEA; ISO
- Capstert (catsper channel auxiliary subunit tau): located in, IDA PMID:34998468; ISO
- Catsper1 (cation channel, sperm associated 1): located in, IDA PMID:34225353; IPI PMID:34225353; IEA; ISO
- Catsper2 (cation channel, sperm associated 2): located in, IPI PMID:34225353; IEA; ISO
- Catsper3 (cation channel, sperm associated 3): located in, IPI PMID:34225353; IEA; ISO
- Catsper4 (cation channel, sperm associated 4): is active in, IBA | located in, IDA (part of sperm) PMID:17227845; IDA PMID:34225353; IPI PMID:34225353
- Catsperb (cation channel sperm associated auxiliary subunit beta): located in, IDA PMID:34225353; IPI PMID:34225353
- Catsperd (cation channel sperm associated auxiliary subunit delta): is active in, IBA | located in, IDA PMID:21224844; IPI PMID:34225353
- Catspere1 (cation channel sperm associated auxiliary subunit epsilon 1): is active in, IBA | located in, IDA PMID:28226241; IPI PMID:34225353; ISO
- Catspere2 (cation channel sperm associated auxiliary subunit epsilon 2): is active in, IBA | located in, ISO
- Catsperg2 (cation channel sperm associated auxiliary subunit gamma 2): located in, IPI PMID:34225353; IEA; ISO
- Catsperh (catsper channel auxiliary subunit eta): located in, IPI PMID:34225353
- Catsperq (catsper channel auxiliary subunit theta): located in, IDA PMID:34225353; IPI PMID:34225353
- Catsperz (cation channel sperm associated auxiliary subunit zeta): is active in, IBA | located in, IDA PMID:28226241; IPI PMID:34225353; ISO
- Ccdc42 (coiled-coil domain containing 42): located in, IDA PMID:31475146
- Ccr6 (C-C motif chemokine receptor 6): located in, IDA PMID:23765988; IEA; ISO
- Cfap119 (cilia and flagella associated protein 119): located in, ISS; ISO
- Dnah8 (dynein, axonemal, heavy chain 8): located in, IDA (part of sperm) PMID:16054618; IEA; ISO
- Drc8 (dynein regulatory complex subunit 8): is active in, IBA | located in, IDA PMID:30933994
- Efcab9 (EF-hand calcium binding domain 9): is active in, IBA | located in, IDA PMID:31056283; IPI PMID:34225353
- Enkur (enkurin, TRPC channel interacting protein): located in, IDA PMID:15385169; IEA; ISO
- Eno4 (enolase 4): located in, IDA (part of sperm) PMID:23446454
- Fscb (fibrous sheath CABYR binding protein): is active in, IBA | located in, IDA (part of sperm) PMID:17855365
- Gapdhs (glyceraldehyde-3-phosphate dehydrogenase, spermatogenic): located in, IDA (part of sperm) PMID:9510974
- Hk1 (hexokinase 1): located in, IDA (part of sperm) PMID:19889946
- Ift172 (intraflagellar transport 172): located in, IDA (part of spermatid; part of testis) PMID:23055941
- Ift27 (intraflagellar transport 27): located in, IDA (part of spermatid; part of testis) PMID:23055941
- Ift81 (intraflagellar transport 81): located in, IDA (part of spermatid; part of testis) PMID:23055941
- Kif2a (kinesin family member 2A): located in, IDA PMID:24339785; ISO
- Nme8 (NME/NM23 family member 8): is active in, IBA | located in, IDA (part of sperm) PMID:12909633; IEA; ISO
- Odf2 (outer dense fiber of sperm tails 2): located in, IDA PMID:38038747
- Pfkm (phosphofructokinase, muscle): located in, IDA (part of sperm) PMID:19889946
- Ropn1 (ropporin, rhophilin associated protein 1): located in, IDA (part of sperm) PMID:11278869
- Scnn1a (sodium channel, nonvoltage-gated 1 alpha): located in, ISS; ISO
- Slc22a14 (solute carrier family 22 (organic cation transporter), member 14): located in, IDA (part of sperm) PMID:27811987
- Slc9b1 (solute carrier family 9, subfamily B (NHA1, cation proton antiporter 1), member 1): located in, IDA PMID:20036903
- Slc9b2 (solute carrier family 9, subfamily B (NHA2, cation proton antiporter 2), member 2): located in, IMP PMID:27010853
- Slco6c1 (solute carrier organic anion transporter family, member 6c1): located in, IPI PMID:34225353
- Spa17 (sperm autoantigenic protein 17): is active in, IBA | located in, IDA (part of sperm) PMID:7578682; IEA
- Spag6l (sperm associated antigen 6-like): is active in, IBA | located in, IDA (part of sperm) PMID:10684790; IEA; ISO
- Tekt4 (tektin 4): located in, IDA (part of sperm) PMID:17244819; ISO
- Tsga10 (testis specific 10): located in, IDA PMID:14585816

Genes annotated directly: located in, ISO (105):
- Abcb6 (ATP-binding cassette, sub-family B member 6)
- Acadm (acyl-Coenzyme A dehydrogenase, medium chain)
- Acly (ATP citrate lyase)
- Afg3l2 (AFG3-like AAA ATPase 2)
- Ak7 (adenylate kinase 7)
- Akt1 (Akt serine/threonine kinase 1)
- Arl13b (ADP-ribosylation factor-like 13B)
- Atp5f1d (ATP synthase F1 subunit delta)
- Atp5mg (ATP synthase membrane subunit g)
- Atp6v0a2 (ATPase, H+ transporting, lysosomal V0 subunit A2)
- Bad (BCL2-associated agonist of cell death)
- Bbs9 (Bardet-Biedl syndrome 9)
- Braf (B-Raf proto-oncogene, serine/threonine kinase)
- Capn2 (calpain 2)
- Cdk20 (cyclin dependent kinase 20)
- Cdk5rap2 (CDK5 regulatory subunit associated protein 2)
- Cep162 (centrosomal protein 162)
- Cep164 (centrosomal protein 164)
- Cfap126 (cilia and flagella associated protein 126)
- Cfap20 (cilia and flagella associated protein 20)
- Cfap298 (cilia and flagella associate protien 298)
- Clns1a (chloride channel, nucleotide-sensitive, 1A)
- Cox6a1 (cytochrome c oxidase subunit 6A1)
- Cox6b1 (cytochrome c oxidase, subunit 6B1)
- Cps1 (carbamoyl-phosphate synthetase 1)
- Csnk1d (casein kinase 1, delta)
- Ctnna1 (catenin alpha 1)
- Cyb5r3 (cytochrome b5 reductase 3)
- Cyld (CYLD lysine 63 deubiquitinase)
- Dctn3 (dynactin 3)
- Ddb1 (damage specific DNA binding protein 1)
- Diablo (diablo, IAP-binding mitochondrial protein)
- Dnaaf4 (dynein axonemal assembly factor 4)
- Dnah10 (dynein, axonemal, heavy chain 10)
- Dnah17 (dynein, axonemal, heavy chain 17)
- Dync2li1 (dynein cytoplasmic 2 light intermediate chain 1)
- Egfr (epidermal growth factor receptor)
- Eml4 (echinoderm microtubule associated protein like 4)
- Flad1 (flavin adenine dinucleotide synthetase 1)
- Glg1 (golgi apparatus protein 1)
- Gnai1 (G protein subunit alpha i1)
- Gnai3 (G protein subunit alpha i3)
- Hadhb (hydroxyacyl-CoA dehydrogenase trifunctional multienzyme complex subunit beta)
- Haus7 (HAUS augmin-like complex, subunit 7)
- Hip1 (huntingtin interacting protein 1)
- Hmgb2 (high mobility group box 2)
- Hprt1 (hypoxanthine phosphoribosyltransferase 1)
- Huwe1 (HECT, UBA and WWE domain containing 1)
- Ift122 (intraflagellar transport 122)
- Ift43 (intraflagellar transport 43)
- Ift88 (intraflagellar transport 88)
- Kif11 (kinesin family member 11)
- Kif23 (kinesin family member 23)
- Ldhc (lactate dehydrogenase C)
- Lnpk (lunapark, ER junction formation factor)
- Lrrc45 (leucine rich repeat containing 45)
- Mak (male germ cell-associated kinase)
- Map1s (microtubule-associated protein 1S)
- Map2k2 (mitogen-activated protein kinase kinase 2)
- Mars1 (methionine-tRNA synthetase 1)
- Mdm2 (MDM2 proto-oncogene)
- Mff (mitochondrial fission factor)
- Mpc1 (mitochondrial pyruvate carrier 1)
- Ndrg1 (N-myc downstream regulated gene 1)
- Ndufb11 (NADH:ubiquinone oxidoreductase subunit B11)
- Ndufs3 (NADH:ubiquinone oxidoreductase core subunit S3)
- Nsf (N-ethylmaleimide sensitive fusion protein)
- Nubp1 (nucleotide binding protein 1)
- Oaz3 (ornithine decarboxylase antizyme 3)
- Odad1 (outer dynein arm docking complex subunit 1)
- Pgam1 (phosphoglycerate mutase 1)
- Pkm (pyruvate kinase, muscle)
- Plpp3 (phospholipid phosphatase 3)
- Ppp2r5e (protein phosphatase 2, regulatory subunit B', epsilon)
- Psma6 (proteasome subunit alpha 6)
- Psmb5 (proteasome (prosome, macropain) subunit, beta type 5)
- Psmc4 (proteasome (prosome, macropain) 26S subunit, ATPase, 4)
- Psmd10 (proteasome (prosome, macropain) 26S subunit, non-ATPase, 10)
- Pten (phosphatase and tensin homolog)
- Rab11fip4 (RAB11 family interacting protein 4 (class II))
- Rab11fip5 (RAB11 family interacting protein 5 (class I))
- Rap1gap2 (RAP1 GTPase activating protein 2)
- Rbm5 (RNA binding motif protein 5)
- Ropn1l (ropporin 1-like)
- Rp2 (retinitis pigmentosa 2 homolog)
- Scamp2 (secretory carrier membrane protein 2)
- Septin2 (septin 2)
- Slc2a2 (solute carrier family 2 (facilitated glucose transporter), member 2)
- Slc2a5 (solute carrier family 2 (facilitated glucose transporter), member 5)
- Spag1 (sperm associated antigen 1)
- Spag8 (sperm associated antigen 8)
- Ssbp1 (single-stranded DNA binding protein 1)
- Ssx2ip (SSX family member 2 interacting protein)
- Stat2 (signal transducer and activator of transcription 2)
- Sugt1 (SGT1, suppressor of G2 allele of SKP1 (S. cerevisiae))
- Tbc1d30 (TBC1 domain family, member 30)
- Tchp (trichoplein, keratin filament binding)
- Ttc29 (tetratricopeptide repeat domain 29)
- Ttll6 (tubulin tyrosine ligase-like family, member 6)
- Tubb2b (tubulin, beta 2B class IIB)
- Vars1 (valyl-tRNA synthetase 1)
- Vps37a (vacuolar protein sorting 37A)
- Wbp11 (WW domain binding protein 11)
- Wdr11 (WD repeat domain 11)
- Wdr5 (WD repeat domain 5)

Genes annotated directly: located in, IEA; ISO (24):
- Adam32 (a disintegrin and metallopeptidase domain 32)
- Catsperg1 (cation channel sperm associated auxiliary subunit gamma 1)
- Ccdc34 (coiled-coil domain containing 34)
- Cetn1 (centrin 1)
- Cetn2 (centrin 2)
- Cfap45 (cilia and flagella associated protein 45)
- Cfap58 (cilia and flagella associated protein 58)
- Dnajb13 (DnaJ heat shock protein family (Hsp40) member B13)
- Dnali1 (dynein, axonemal, light intermediate polypeptide 1)
- Drc4 (dynein regulatory complex subunit 4)
- Fsip2 (fibrous sheath-interacting protein 2)
- Pacrg (PARK2 co-regulated)
- Pmfbp1 (polyamine modulated factor 1 binding protein 1)
- Spag6 (sperm associated antigen 6)
- Spmip6 (sperm microtubule inner protein 6)
- Tekt2 (tektin 2)
- Tekt3 (tektin 3)
- Tubb1 (tubulin, beta 1 class VI)
- Tubb2a (tubulin, beta 2A class IIA)
- Tubb3 (tubulin, beta 3 class III)
- Tubb4a (tubulin, beta 4A class IVA)
- Tubb5 (tubulin, beta 5 class I)
- Unc119b (unc-119 lipid binding chaperone B)
- Wdr19 (WD repeat domain 19)

Complexes and other annotated entities (1):
- CatSpermasome complex, gamma subunit variant 2: located in, IPI PMID:34225353
